NIPBL (NIPBL cohesin loading factor) (part 2 of 4)
Homo sapiens, TFLink, small- and large-scale evidence

Targets, continued:
GZF1, LMOD2, EXOC1, PGPEP1, MRPS27, RAB11B, RNPEPL1, TRIM16, WDR83, ZNF366, FBXO44, ZNF577, GSPT1, CFDP1, ZBTB48, MAP2K1, COQ3, COX7B, RHEX, PCGF3, PTPN6, PRPS1, MINDY3, ZBTB7A, TRPM6,
SVOP, SYNE2, CD37, MFAP1, CCDC102B, MYO5B, PM20D1, CCDC106, CFAP221, ANKRD40CL, MROH8, PLIN4, SLC29A2, MUTYH, MSL2, SAMSN1, VPS53, SEC11C, COG7, UQCC4, RAD51B, IFFO1, CMIP, CFAP184, APOL3,
OASL, COPA, CCN1, ABHD11, RDH11, PCNX4, IRF3, RPGR, ITGA9, NES, CAMK2G, AKAP7, SHROOM2, DDX6, UNKL, AIMP2, ZFYVE16, CCDC157, INTS5, RSL1D1, TBL2, IGF2BP2, JAML, NUBP2, CPSF3,
GAB1, TSPAN31, AXIN2, SNX27, TMEM147, KCNA2, SMTN, PPP1R9B, PLD1, DRC12, EEF1AKMT3, TPCN1, MYH14, HASPIN, CCNI, DHCR7, PRR13, ANKRD1, IPCEF1, RNF7, IGSF10, CHRNA1, TMEM117, KLRC4, RPEL1,
METTL14, ZNF398, CORO1A, RPRD2, ASB3, FABP2, DOCK7, THAP6, CGB7, SH2D6, NCSTN, SEC16A, IGKJ4, TRIM68, COMMD9, EVI5L, COL17A1, STAT4, RCHY1, SLC30A4, RFX4, URI1, PDHB, RHOBTB1, RARA,
GFPT1, DEXI, PTK2, CLTCL1, CENPK, SERPINB9, NUP62, TIMM22, ATP2C2, C6orf89, SSR4, PDCD11, TRBC1, CSTF1, CLK2, GAK, CADPS, ANKRD28, ACAA2, ODC1, ATXN7L2, ZNF609, CAPN14, ITPKB, CCDC120,
SPINT1, EVA1B, TYSND1, SYNJ2, FBXO6, EPAS1, NDFIP2, SLC6A17, PTCD1, SLC25A16, RPL32, CDC123, ACSL5, SLC1A4, TEX264, STIM1, ZNF185, CERS2, PYROXD2, SPATA7, CIMIP5, MIX23, RASSF5, LEMD2, SAAL1,
RGS16, FBXW4, HTATIP2, EIF1AD, PTPN11, MXD3, MCPH1, BBS12, TAF15, TMEM101, CENPP, TNFRSF8, RANGAP1, RITA1, IFI16, PRELID3A, PTPRE, GCNT1, UBE2C, SYP, PRC1, ESPL1, GEMIN7, TRMT112, RFX1,
SERPINB8, EFEMP2, ZFP1, CDC27, NPC1, PLGRKT, KLF11, ZNF318, TRIM3, SPRY4, STOX1, MED13, PPCS, ANXA5, TRMT1L, TNNI3K, MRPL49, RPS11, SLC25A14, DCBLD1, TACC1, PURG, PFDN6, HSPH1, HIRA,
PLEKHB1, ANKRD33B, MSH3, MELTF, CSPP1, ZNF615, MYCT1, INPPL1, OAZ3, TMEM216, DDX60, HNRNPLL, NAA25, EAPP, TCF12, SLC38A12, FASTKD1, MCM5, NCAPD3, FOCAD, KAT14, TTC39B, LSM11, TMUB1, ATP5F1B,
GLG1, SMIM30, RNF31, STARD6, LARP7, GSTA4, LAMTOR1, MMP28, ALDH2, MBLAC2, IL17RE, GTPBP10, RGL2, SARAF, CYS1, TPBGL, MRPL22, PARD6G, LIAT1, MINDY4, RUNDC3A, ASCC3, EXOSC8, DPH2, MMRN2,
IFFO2, NEDD1, GJC1, ZSCAN22, BAG3, CEP44, ALG6, CHRD, ABCB1, TTLL11, PROS1, CCDC127, ZNF184, LHPP, RBM34, HHLA2, MTERF1, BUD23, ZFAND3, NOC3L, LGALS1, DGKH, TOP1, CLECL1, LTBP2,
SLC35B3, ZEB2, PPP1R14B, PTPRN, THOC7, FKBP11, DCAKD, U2AF2, NELFB, LAS1L, ELAVL2, SLC66A3, WDR55, APBA1, TTLL6, KCNQ1, SACK1H, KLHDC3, PAGR1, TRAPPC8, KCTD3, RASGEF1C, NDUFB8, SOWAHC, PFKFB4,
ZCCHC8, GNG2, UFD1, HOXA6, PAIP1, SEC24B, EMC4, TTC3, CFAP206, SLC10A3, GNAI3, GDI2, MBP, EIPR1, HOXA1, H2BC3, DST, HMGN1, ZFAND1, OVOL2, CDIP1, RAB25, SNX12, PCNT, AP5B1,
RNF111, EMG1, NLRP1, PRKCH, NUP85, PIGB, ATP2C1, COG1, CTDP1, TOP3A, NOL6, RPS13, ALDH6A1, CDK5R1, CKAP5, GPKOW, POR, LINGO1, HOXC6, GNB1, CD276, SEZ6, QRSL1, NEURL2, ACSS2,
TBC1D10A, TRUB1, CDK11B, HSD17B11, SNAPC3, ECPAS, PIK3R6, FKBPL, CCR6, ZBTB49, MCTS1, RETREG1, GTF3A, PPP3CA, GNL2, SUPT4H1, RGS10, HSP90B1, GOLGA8A, RRAGC, COX14, TNK2, ABHD3, AMBRA1, CIMIP2C,
GET4, PPM1F, PEX11A, CDC5L, GRIPAP1, CLNK, RPL34, SNX6, SLC38A9, MRPL27, AGTPBP1, ZNF354A, RPS10, IPMK, MBD6, ATP13A3, MALRD1, TCP1, STRN4, B4GAT1, ZNF75A, FRK, TUBB, SUGP1, ATP10D,
AQP6, MTMR12, ROM1, GOLIM4, MAP4K5, CHDH, PHF21A, DYNC2LI1, CTIF, SLC25A10, RBMX2, HLCS, OPA1, CIAO2A, BLOC1S1, DPY19L3, NGLY1, ZNF429, TOX2, HNRNPDL, MAMDC4, FKTN, TIMELESS, CELF1, CDC16,
RBM47, PLCB4, SPATA12, TSPOAP1, SLC8A2, ZMIZ1, FAM199X, SAMD10, KLRF1, ARL6IP5, PIGY, PTPDC1, SUPT20H, RPL41, DCBLD2, ALDH1A2, ADSS2, ZNF552, ELN, GABRB3, LRRC49, LRRCC1, PDCD1LG2, FSD1L, WIPI1,
PLPP1, DUSP19, FSTL3, SULT6B1, GID8, FNDC3B, ATP9B, TTF2, HDHD3, ADPRS, PRDM2, ITSN1, SHCBP1, CD164, DMTF1, AARS1, EML5, ATXN2L, HEBP1, TAF5, HSPA5, IL16, ZNF321P, CERK, ST3GAL4,
MMD, NUDT4B, MEPCE, TAF2, SCML1, INO80C, RND3, MFF, UBTD1, MORN5, LRRC59, PPP6R2, PIERCE1, CD27, ATMIN, NFATC1, SLC38A1, PALM2AKAP2, GCC1, OS9, POLR2I, PREP, CCNY, PRKCG, PRMT2,
PCDH1, PHRF1, SHMT2, CAMP, DPF1, EED, ENOSF1, PITPNM2, MYNN, SLC35E2A, RSPH4A, ATAD2B, COX4I1, ACKR3, KCTD15, USP14, NDUFA8, CSMD1, DNAJC14, FXYD5, SPNS1, SKA1, C6orf62, WBP1L, FBXW2,
MGRN1, CCDC150, GPRC5B, SIK2, ZBED8L, USP16, RPL38, TACSTD2, MET, FHIP2B, MAGED2, PKD2, CENPQ, SESN3, MTMR1, TBC1D5, HIVEP3, PPP2R5D, TSPAN32, UBE2Z, DGUOK, ARFIP1, TXNRD2, ALOX5AP, SART1,
CATSPER1, FANCL, RIMOC1, TRAPPC2, CAMK2N2, CHMP2A, ATP11B, TMEM127, SMKR1, IL21R, PNPLA4, CYB561A3, METTL27, PSMA6, ARNT2, WDFY1, MRPL50, FSCN2, METRN, RRBP1, ALKBH4, D2HGDH, ITPR1, TXLNA, GALNT12,
UBQLN1, NHSL1, SLC16A10, B4GALT1, ZBTB8B, DAZAP1, SLC39A11, DDA1, ZNF628, HTD2, GEMIN5, ITPRIPL2, SGMS2, CDK16, NIPA2, C11orf24, UBE2E1, ZNF546, MESD, TIFA, NUDCD2, SLC27A6, SPOUT1, IFI44L, OPRL1,
DAPP1, CENPO, TBC1D8, MOV10L1, C15orf40, POLR3GL, SMG1, MACROH2A1, LTB, HOXC13, TASP1, PANK4, SCG2, GATM, HEXIM2, CXADR, ZZEF1, ESAM, GOPC, TSN, JAK3, RNF103, UTP14A, ALKBH3, MFSD1,
CACNA2D4, RETNLB, TOMM34, IRX3, MYDGF, VPS35L, EVA1A, S100A1, GTF3C2, PACS2, SLC14A2, LRRC74B, MINDY1, TESMIN, FTO, FAM53C, CDKN1A, LPIN1, EWSR1, ORMDL1, AXDND1, ZNF391, GGH, DNASE2, UBE2D2,
RPAIN, PDRG1, MTMR4, ZNF573, PAM, CWC22, EDC4, FBXO25, CUL7, SRPRB, BAIAP2L1, SPACA9, PRUNE1, IRF8, PANO1, TM4SF1, BAG4, PPIL6, PREX2, EVX1, B3GALT4, ASNSD1, ZBTB21, LRRC46, ATAD3A,
DAAM1, C1orf116, TMEM238L, RAD1, CPLX1, SLC37A1, NDUFA6, CYP4F22, SEC61A2, SOD2, MED1, FOXD1, ZNF732, PDXDC1, CCDC159, MST1, MED14, NOL10, ARHGEF19, PLA2G2A, CLDND2, SYDE1, PSKH1, ABT1, STX7,
CMPK1, ARTN, PNPLA2, DHX34, STEAP2, NAE1, NAA38, OTUB1, KCTD2, ST7L, BCL2, SCGB2A2, PPFIBP2, CYREN, HNRNPD, ATP8A1, PCSK5, SNX17, TRAF3IP2, CRISPLD2, RBM28, BACE2, ABCC1, THRB, BROX,
PCDH9, ZNF888, TRIM26, TIMCC, LTN1, MOSPD2, DAPL1, ALPK2, POLQ, FOSB, C9orf78, FAM86C1P, ABCB4, DKK4, SLC6A6, TTC28, SMPDL3B, FAHD1, NXPE2, SLC19A1, SACK1A, C19orf73, CTR9, AGXT, KRABD2,
GNPDA2, ZNF891, PMF1, SNAPC4, TTLL13, TBC1D20, PPP2R5E, B3GAT3, SLC16A7, LIG4, DOCK2, LRRC10B, WDR5B, ERBIN, COL1A2, TMEM94, LDB1, PLEK2, FKBP15, CCDC28A, RBM43, RAB39A, SPRED2, YPEL3, DENND2A,
CAMK2N1, NDUFB3, PHLPP2, COL1A1, DGKA, TIGD2, NIBAN1, DIMT1, ITGB7, B9D2, RAB3A, ENKUR, RPL24, SLC45A3, PDP1, CIART, ZBED5, TRAM2, STXBP1, OSM, KATNBL1, HLF, NIF3L1, MMUT, ADAP2,
NEK4, RBP1, MCRIP2, GOLGA7, CLNS1A, YWHAQ, PIKFYVE, ATP6V0E1, CEP164, SRP54, DCTN5, MTERF2, GHDC, RBIS, SLC43A1, TMEM69, AK1, ATAD2, TMEM175, AGRN, ZBTB6, THAP8, IGFL4, TLR4, YWHAH,
SLC27A2, ARPIN, NECAP2, NECTIN2, SLC25A53, RBM12B, WDR13, MBD2, LZIC, SLC25A21, HAX1, BRD8, SCHIP1, PRR11, POMT2, UBE2G1, LMF2, ILDR1, UPF3A, ZNF2, REC8, SMARCD3, MLLT3, NXN, RIMS3,
UBE2D4, RALGDS, FOXN4, SRSF6, DYRK1B, REG1A, MYO3B, CCNP, LYRM1, IDNK, ZNF416, KIAA1671, MAN2B1, MRTFB, DAB2IP, ZNF19, DNAJC2, DCK, HSPD1, ADSS1, GRPEL1, WDR33, FNTB, GTF2IRD2B, NT5DC4,
ABCB8, PEX19, WIPF3, SLC12A2, FLT3, ERICH6, H3-3A, LAMB2, CBX5, ACAD10, RHOC, KAT2A, STN1, TTC32, RHOF, TAOK3, C10orf67, PLEKHG3, BKGD, NEXN, QPCT, TSACC, SEMA4C, TADA3, NOM1,
ZNRF2, MIMS2, NRDE2, HNRNPA0, MMP25, SYVN1, RNF224, RNF14, TMIE, PLLP, MAPK14, CLCN7, SMARCA4, ZNF768, NRF1, PAWR, SGSM1, IRF2BP2, RAD23A, ARMCX4, FANCE, ALOX15, POGLUT2, MISFA, EEF1AKMT4-ECE2,
EPN1, SLC38A7, MCM3AP, NUDT2, TSPAN1, TTI1, OR51B5, SLC7A7, HAUS2, SQLE, MGST1, MTFR1, ANKRD36, DUOX1, ETV4, UBE2V1, PPP1R8, ST8SIA6, KRIT1, JMJD1C, RADX, GARS1, PLCL1, IL17C, LIN54,
BCKDK, LETM2, PSMB3, UBA1, ELP5, GTPBP8, YWHAZ, ENAM, MIA2, SLC27A5, SCAF4, RAB2A, CLSTN1, IGLV3-27, PIEZO1, EIF3D, ATRIP, TPRN, ZNF335, COX15, TMEM203, NOTCH2NLA, H2AC20, C19orf53, PCGF6,
NOSIP, MANBA, TLR3, PRP4K, UHMK1, S100Z, GSTM3, EIF5A2, KAT6A, IBTK, TRAJ13, FIBCD1, SPTB, STAT5B, SMO, BPTF, EPB41L4A, TMEM109, GTF2A2, SWT1, DEUP1, SHPRH, MARK4, TNFRSF10C, ARHGDIB,
ZNF724, PMAIP1, TBCB, SETD3, RPL3, TK1, C8G, SCLY, PRPF4, IER5L, AAGAB, ZBTB4, CKS2, GBP1, PSME3, TRMT6, KCNN4, HAGH, KLHL20, NIPSNAP1, H2BC14, CHKB-CPT1B, PARVB, SYNM, TBC1D9,
LARGE1, ADGRE3, MAP3K14, OGFOD1, PRKAR2A, SRPK2, MSTO1, MBTD1, TMEM238, KRABD4, SPPL2B, WASF2, BRPF3, SLC46A1, ESRRB, RNF207, AP2B1, SPSB2, LOXL2, ACLY, TUT1, ASPM, CYP26A1, ZBTB5, NOP14,
ANLN, CFAP91, USE1, ABCA10, NDUFA13, LMO7DN, ABI2, PPP1R7, KIAA2013, VPS8, SAMD8, ITIH5, SAMD7, MRPL42, TNPO3, LYN, MOSPD1, IDH1, YPEL4, CBFA2T2, CDC42EP3, POM121L2, NSMAF, GAPVD1, MGAT4A,
DEFA6, ZNF787, STX2, CZIB, CDIN1, ACP3, MAST4, C5orf52, LRRIQ3, KCTD1, STARD13, SYTL2, MEF2B, TBL1XR1, CSNK1A1L, ST8SIA1, SLC25A27, VKORC1, GLT8D1, QTRT2, BUB1, PDPK1, ETFRF1, GLRX3, SLC52A3,
ZNF155, TMEM267, EFNA2, SDC3, PCM1, DNAJB2, CROCC, TBXAS1, MAP3K1, DRAP1, AKAP1, CASP4, ZBTB45, SIAH1, MC5R, FADS1, CD99, NDUFB1, ENTREP3, ATP8B3, ABHD18, ACTG1, AGAP1, COQ9, TMEM131,
RMC1, SBNO1, NPAS1, TENT5C, MIF4GD, TNRC18, ZNF585A, SELENOM, PDCD6IP, ATF7IP, PDZD9, TAS2R10, ARFGAP2, TMEM61, ACKR2, SLC9B2, KAT7, SEMA4B, TFDP2, EVA1C, CYB5R5, PPP1R16B, YJU2B, NEIL2, RNF227,
HDLBP, MYPOP, ARHGAP40, TPBG, TMEM41A, PAXX, MRPL55, GMEB1, RTL6, OXA1L, FBXL9P, EEF2K, BIN1, FBXO38, NPR3, PLEKHA2, MAP2K2, RAD51D, BORCS8, OTUD1, PROCA1, NDUFA7, SEMA3C, GTF2I, CLCN5,
MNAT1, DIAPH1, SH2D4B, ZNF695, ARSB, KBTBD7, TSNAX, NRIP1, FRYL, USP40, C2orf68, DUSP2, NSUN5, NELL2, MUS81, PKP4, IGLV3-16, PSMB6, MYH9, PLEC, RIOK1, MRPL38, UBE2L3, PAK5, KCNK5,
TGFBR2, CWF19L2, LASP1, MYL5, ZNF529, ANAPC5, CYB5R2, SERTAD2, SLC6A15, ZNF491, DGKE, CXXC5, RSPH1, ARL1, MAGIX, CACNA1H, KLHL41, ZMYM3, MTCP1, CMTM3, ITFG1, KCTD12, TMC4, TXNDC16, RPP14,
ATP5MF, FANCG, EP400P1, QDPR, TRIM22, PRDX5, UBE4B, DRC5, ZNF641, FHL2, BCL2L2, TEX30, ARHGAP12, LINS1, CDK5RAP1, ANTXRL, CCDC125, CSNK1G3, ACVR1C, MAP3K5, ALKBH7, PHACTR4, SLC11A2, TCP11L2, CRLS1,
ADGRA3, ENTPD5, IPO7, BZW2, C19orf44, CRY2, SNX16, SLFN12, WNT10A, ZNF532, ADGRF3, ID1, HECW2, PLEKHB2, ZNF180, DDRGK1, RAB19, CHMP6, CAPN15, PAIP2B, SMIM26, KLF15, HEBP2, HACD1, HBE1,
PARN, PAN2, ASNS, NPHP1, PPP1CA, WDFY3, RAD54L, RBM15B, BSPRY, PLK4, PTPRH, ZNF484, EXOC2, ARL2BP, VCP, CUTA, PMP22, MVP, SCYL2, HLTF, CRIPT, PRUNE2, RAB11A, HBS1L, RUSC1,
ZNF226, VGF, HS2ST1, MEX3C, NXF1, SOCS1, F2RL3, ATG2A, KLHL14, KCNN3, PALS1, NCBP2AS2, KIFBP, ATG9A, PPIB, RPS27A, CHCHD1, NAT10, PYGO2, RDH5, DNAJB6, PCBP2, UBN2, ZNF598, MT1X,
UBOX5, C8orf34, HID1, DBNL, TOB1, ATP23, PALS2, CYSRT1, RIN1, FERRY3, SNAPC1, WEE1, MAP7D1, FAM204A, MATN1, SLC25A48, FBXL13, THADA, SFPQ, DCP1B, TMA16, AHI1, CAPN1, ZDHHC24, NME9,
PBX1, AGAP2, RPAP1, STAT1, ACO1, PDE11A, SDE2, PCSK4, KBTBD11, DMRT1, GPR15LG, P4HB, NECAP1, RPS7, CAP1, WIPF1, GAS2L3, CEMP1, KANSL1, AGPAT1, C17orf58, DVL3, TGM5, RNF185, RAB3GAP2,
RPLP2, CLEC6A, LRMDA, ATP5ME, SNX33, LIMA1, SUMO2, TLNRD1, KCNH6, LAMB1, SCO2, G3BP2, DNPEP, WDR49, PEG10, YEATS4, RASGEF1A, PAK1IP1, TMEM74B, DNAJB9, F12, ZNF317, AP3B2, GIN1, TMEM256-PLSCR3,
SSUH2, USP48, USP47, SLC35B2, NRSN2, S100PBP, CABLES1, IK, DPP7, RSPH14, NMRAL1, HIP1, LIPT2, SERINC2, HACE1, ACAD9, SERPINB7, EGR3, RPGRIP1, RTEL1, SREBF2, ZNF28, TMEM107, NDUFA3, PTDSS1,
GMDS, CDCP1, HSBP1, LYRM9, CCDC177, RHOV, HDHD5, LY75, NKAP, CHMP3, NCKIPSD, KCNJ11, RUSC2, DCAF15, MZF1, LIPA, MDK, TMT1A, ATOH1, IGLJ5, CLIC3, RTTN, MLYCD, TARS1, USP25,
HNRNPH2, KLHL7, CAPN2, GPR143, LURAP1L, RAB29, PPP2R1B, IL20, RBM25, TRAJ10, UBA2, LCP1, ARHGEF1, GIT1, EIF2B1, EXOC3L4, ADARB1, RND2, BRWD3, LPAR3, ZBTB33, PPFIA4, MIEF1, GLB1L2, DOCK8,
ADCY6, HPN, SHLD3, ZNF668, GRK5, BAHD1, RBM4, ATP6V1E1, ASAH1, RPP25L, STK16, NT5DC1, NOC2L, CACNA1F, SUPT6H, MYF5, NT5C3B, BRD3, FAM110C, FBXL6, MASP2, FUS, BNIP3, SLC2A6, SULT1C2,
PLEKHM3, DYNC1H1, GON4L, YIPF3, ARPC4-TTLL3, MRPS15, ITFG2, EIF3L, TRAJ6, SCG5, USP54, NUDT3, MRPL16, CYB5R1, CDC25A, IFT88, SEPTIN9, PYGL, RPL5, POLR1D, ACBD4, AK7, UBXN1, PRORP, PIK3CD,
SNED1, RAB39B, LAIR1, ANKRD13B, MANEA, ISCA2, TOMM40, DNAAF6, ANKRD17, CLPTM1L, CYB561D1, RABL6, SLC25A44, PPP2R5B, TMTC3, ZBTB9, PTTG1IP, WBP2, COP1, GNPTG, CXCL1, TRABD2A, VPS36, EBAG9, TRPM1,
ABCC11, ADISSP, BORCS5, WDR38, DNAL4, C1orf53, WDR24, FAM120A, TRAF6, COLGALT1, APPL1, PPA2, HPRT1, VDAC3, PYROXD1, KCNA6, JAKMIP1, DESI2, MYCL, TBKBP1, UBXN11, PARG, LIN52, SPTSSA, SPX,
C6orf58, TMOD2, RAD9A, RNF122, DEAF1, CSNK1D, ELOF1, BCKDHB, CENPS, SEL1L2, PALM, NFATC4, GART, KDM1A, BBOX1, FKBP10, GNPTAB, CARMIL1, IRF2BPL, CYTH2, SLC35A4, ULBP3, CYBA, GLT8D2, UCK1,
NDST2, ZNF556, TMEM237, CCL22, C16orf86, CCDC190, MED12L, ARHGEF4, DGKQ, PRAG1, FYRD1, SOBP, MAPK8IP2, ACSM3, SF3B6, PBX3, UGGT2, C12orf43, PHC3, ZNF770, EIF5B, TMPRSS11A, CYFIP1, CTSG, CRYZL1,
PGCKA1, OLFML3, SGK3, ASIC1, ARL17A, FOS, BORCS7, SLC35A3, C1GALT1, ERCC3, MAB21L1, OSBPL6, AFTPH, ZSCAN21, RNF151, INIP, ZNF549, NHERF1, MGA, RPS18, ILRUN, MRPS16, ZNF44, TGS1, GINM1,
PLEKHA3, TXNL1, ARHGEF18, RER1, DNASE1L3, TIMM29, PINX1, ZNF280D, CHRNA7, ADGRF1, C6orf52, HSD17B4, GCSAM, CD2AP, NUDT16L1, PSTK, RCOR3, COX5A, INTS12, SLC5A11, SPAST, HOMER1, FHOD1, SORBS3, SLC9D1,
TSPAN12, KCNQ4, NAV1, ELOVL1, ARRDC3, AP1S2, HELZ, FBF1, ECHDC1, INPP5J, SLC39A13, COIL, TAFA2, SH3BP4, PDS5B, GET3, STK11, C17orf67, C2CD3, TPMT, UBE3C, SYT17, WWTR1, CR2, ZNF446,
TARS2, RASAL1, CNTRL, BANF1, TRNT1, FOLR3, PLK1, SPIN1, USP1, PARP15, FAM3C, GNAT2, DNMT1, CBX1, ST3GAL3, RRN3, DDIT4, CTSO, RXYLT1, GLI4, KRABD3, TMEM205, PACRG, BRI3, HECTD2,
RAB3IL1, SDHC, FAM162A, ELMO1, CDH3, TROAP, HAUS6, IGKV4-1, PNOC, CASZ1, NCKAP5L, MID1, KLHL42, FGF8, NDUFS4, SRP9, ILKAP, GINS1, DNAI1, EZR, MTIF2, COMT, DIS3L2, EPM2A, NUP98,
DDHD2, ZNF841, PPM1J, EIF4E2, PHF6, TIGD1, PSMA7, PEX6, PIH1D2, HYAL2, ABCA5, GPC5, GCLM, MT-ND1, PLA2G15, GDE1, TNKS2, MED25, UQCR11, POU3F1, PPM1B, PARP9, FKBP1A, SLC27A3, KLC4,
SMPD4, MZT2B, ZC3H15, BTN2A1, CMBL, IGF2BP1, NID1, NOTUM, C2, PHF19, TOP3B, TTBK2, ATG4D, EEF1AKMT4, HELQ, SMCHD1, PCGF1, PNPLA6, ZNF319, PPOX, GRAMD2B, PRCC, MDP1, GPR22, SKIL,
SLC4A3, C19orf81, TSC1, ZNF625, ID4, RAD52, FAM20C, KIAA0319, C8orf44, COA7, ERCC4, GRN, SHPK, RCC2, AP4B1, FBXO10, BPNT2, STK38L, ATRAID, ACIN1, TM7SF3, VPS37B, NDUFV2, WDR19, ZNF584,
EIF2AK2, NAALADL2, ATP13A1, SACM1L, VPS13D, TPRG1, KLRC2, EPCAM, SIX3, EXO5, CFLAR, ZNF165, PON3, MX1, SKP1, UBE2Q2, SUFU, YBX3, AR, HCFC2, CEP78, PHETA1, SPINT2, SHBG, DIPK1A,
CDC20, TUFM, CST6, AHR, ADD1, KANSL2, FOXN3, NOL8, SLC35E3, SLC5A3, PRSS16, TNFAIP2, LPP, DCUN1D4, FCGR2A, SUV39H2, ZMAT2, CYP2S1, ANKRD54, KRAS, AKAP17A, PANX2, TAP1, DNAI3, SLC25A4,
PLIN5, EIF4EBP3, KIN, RCC1L, GARIN6, CCDC34, COQ5, CEP152, NR0B2, WNT1, ALDH3A2, RAB8B, ZNF253, TMEM60, COX19, TRAJ35, TSHZ2, PRKD2, RAB33A, PFKFB1, SLC25A37, CTU2, ZNF236, ZMYM5, RHEBL1,
STK11IP, MTSS2, UTP6, MOSPD3, ARL14EP, NDE1, PER2, MUC13, TRAJ29, SUN2, CDK17, IQSEC1, UST, TPH2, CABCOCO1, ALDH3B2, SPON2, ZNF837, CCNT1, MAP1LC3B, NACA, DTYMK, SAMM50, EFNA5, FBXO48,
SMIM19, BRAT1, CHD5, CCDC194, GPR65, ZNF443, SMC6, NOXA1, ZNF487, LCE1E, BAK1, ANGPTL4, PUM3, C1orf122, TYW3, DENND1B, CSNK2B, SENP1, FUNDC1, NTSR2, PPP3CB, CDAN1, TNFRSF19, ACTL10, PCED1A,
ABI1, AKIP1, CXCR4, NFKBIB, PIGBOS1, WDSUB1, CCDC137, COA1, TDRD7, ATP1B1, TFRC, CLDND1, WIPI2, VTA1, CER1, SFTPC, SATL1, MTLN, ARID2, ZNF652, CCT5, BMAL1, FAHD2A, ATXN10, CNTN5,
DBT, FAM163B, GLOD5, ARHGEF9, SNX29, FAM219B, DOK4, NOMO2, TRPC1, ZBTB10, RNF11, CTDSP2, TCEA2, ZNF799, BAHCC1, UNC13D, DENND2C, FLOT2, TMEM273, RBM39, SP8, HSPE1-MOB4, C3orf38, MYO1A, PPDPF,
MAPK8IP3, AKR1A1, RPE, BUB1B, UBR3, RPL36A-HNRNPH2, TBC1D16, BIN2, PRKAG2, USP5, NDUFC2-KCTD14, MTIF3, SYCP3, PIK3IP1, ZNHIT3, L2HGDH, DISP3, GAPDH, PKD1, CRTAP, CALR, ALG10B, PLA2G6, SLC33A2, SINHCAF,
H2AZ2, CELSR3, GPATCH8, RBM15, PCMT1, EHD4, VIPR1, PPP1R3B, SLC25A26, ZDHHC7, TRIM9, SNAI3, TARS3, OSBPL3, MCF2L, FCHO1, SLC27A1, ZNF219, MILR1, ZNF512B, FBRSL1, SGTB, RBAK, HLA-B, NSA2,
NR2F1, LMTK3, SLC39A3, CPT2, OSGIN1, EPRS1, CASK, C1QTNF6, NOCT, ACBD7, FCER2, ATN1, LEO1, POLM, MT-ND6, ZFHX3, PRPF6, ZNF263, CCL27, PFDN5, RREB1, WAS, XYLT1, CLBA1, PIBF1,
FMC1, RWDD4, OLFM2, SVIL, PRMT1, CNN2, SHFL, PRSS2, H2AC18, CD55, CREB1, RASD1, HK2, GPM6A, SMARCC2, TRIM56, PDIA5, RGS14, FARSA, ODAD3, CEP170, CABP1, ZNF331, CASP3, PARP12,
ERLEC1, ASAP1, CCT6B, APP, JUND, DDI2, SLC35G2, AFG3L2, LCLAT1, SRCIN1, RNASEK, UVRAG, COCH, AKAP3, SENP6, UBE2B, ENO1, MOB3A, FAM241B, PDXP, ZC3HC1, RUMY1, ARHGAP24, PRIM1, FXYD2,
WDR76, ASPHD2, TRAC, ISY1, TBC1D10B, SMAD5, CARD19, ELMOD3, C12orf60, CLK1, NUP210, ZNF250, DDR2, PARP2, ZNF397, MAGOH, UGT1A6, ITGA1, ZNF394, CRNKL1, MORN2, PERP, C2orf92, OR14J1, EMC3,
ARHGAP27, NRL, TLN2, TEX9, CIPC, PICK1, ZDHHC1, SLC9A6, IGLV3-19, ASGR1, TONSL, RALYL, CD79B, IKZF4, TM2D2, UBE3D, RAB7A, TMEM44, PPM1K, TIMM23, EEF2, IDI1, CRACD, SIRAL1, GBF1,
LMAN2L, VAT1, MAP7D3, RBM19, PLXNB3, IFIT5, OCIAD1, PRPF3, IMMP1L, COL19A1, ELF4, BTD, IFI6, CDCA5, RHEB, CATSPERQ, TMEM167A, RAB5B, ADRA1B, RPP30, STX1A, GOLM1, HES4, RPUSD4, TOE1,
DYNLRB2, NCKAP1L, TXK, CCNL1, PARVA, MORN4, ADO, HMMR, FZR1, C4orf46, ARMC10, MORF4L2, WDTC1, TRAV12-2, MLKL, SRPX2, PRDM5, NRN1, DALRD3, SGMS1, COG3, EFCAB13, FN3KRP, KLRD1, ATOH8,
TMEM161A, SNAPIN, PIH1D1, CST9, MSX1, NCAPG, SFRP4, MBTPS2, DNAH14, DEPTOR, MRE11, PIP4P2, ZBTB44, KRTAP5-5, EEF1B2, JSRP1, GTF2IRD1, COA6, ZNF84, SPATA20, RIPOR2, KDM4B, TXLNG, FAM89B, ISM2,
SLC37A2, MAD1L1, FASTKD4, ARID1A, BTBD10, GPAM, EIF4G3, PBX2, UCHL5, AAAS, LEPR, SP5, N4BP2, IGHD3-9, EHD1, ARID4B, PCDHGA6, SMARCA5, ENTPD2, RNF135, KHDRBS1, NLRC5, TUBGCP5, PTEN, MAZ,
PPP2CB, CHORDC1, HP1BP3, ZNF284, IGHD3-10, MAG, ADGRE5, PGM2L1, TMEM144, BCAP31, ZNF326, ZNF142, SCRN2, ESR2, ARAP3, RNPS1, UGP2, NRBF2, SCRT1, UNC5D, ANKS6, NATD1, PLSCR1, HSPBP1, ANKRD35,
FOXM1, PMPCB, LONP1, H2BC15, TMEM258, ING3, B2M, MAP3K7CL, LMLN, EGFR, HLX, MRPL47, ALG11, IGFLR1, CPED1, FAM78A, CLP1, MTMR10, CFAP418, AK9, WNT7B, STAP1, MTTP, TIMM10B, NOP53,
FOXRED2, STT3B, MRPL1, SIKE1, CHCHD5, CCDC71, SLC12A4, SPOCK3, CLDN4, CNIH3, DUOXA1, OR5B2, NEU3, RELB, ARHGAP29, PRNP, SGO1, CYP46A1, KATNB1, PDZK1IP1, ATM, HOMEZ, SLC52A2, ETAA1, DRC4,
AGBL2, PRRC2C, SLC33A1, CR1L, LRPAP1, FGFR1OP2, JAK1, IGHV4-34, URGCP-MRPS24, INPP1, MAP6D1, SNRPE, SEC13, SMIM10L1, SAMD9, CNKSR1, ELOVL3, TRAPPC11, WDHD1, STEAP3, IL4I1, P4HA2, TGDS, EPC1, MRPL20,
RPL7L1, MAP3K9, PRR14, TM9SF3, CNOT3, AIG1, DUS4L, ACSL6, ALG13, ANKRD62, BUB3, UHRF1, CBX6, NDUFAF3, NDUFS7, RFNG, SYN1, RTL8C, SLC44A3, TRIM66, ERLN, HNRNPR, FGFR2, NDRG2, MSH4,
RPS12, ERLIN1, P4HTM, PHKG2, NECTIN3, PEX10, ANXA1, ZNF280B, CDC6, CNGA4, NBPF15, LYRM7, CNPPD1, DONSON, FUT3, NEK1, PNPLA7, CASP6, BAG5, NAF1, SLC9A9, MYCBPAP, PTGR1, RNF214, RAB21,
TSLP, RAVER1, MLPH, CRELD2, ZNF727, TNF, PRIMPOL, KLF3, SDCCAG8, AHDC1, C2orf69, DLX4, SMG6, PLAAT3, ZNF365, RPRM, MRPL54, TM2D3, ELOVL7, TMEM14A, DUSP10, HJV, GCFC2, ZNF543, MYOM3,
PIM2, CCDC43, TBCK, UBE2K, MYC, HSPE1, CLSTN3, SPRED1, CAV1, DOK7, LPGAT1, TRAJ12, ZC3H18, RD3L, NKX1-2, LTV1, PLK3, CPEB4, TSNARE1, ALDH8A1, MEIG1, TPR, EGLN2, COG6, POU6F2,
TSPAN15, ZNF527, FBL, NCOA6, C1QTNF2, EIF3J, DMXL2, H2AC12, TRAJ28, SMYD4, RFC4, SIVA1, TTLL3, ACOX1, GPLD1, ABLIM1, STARD7, TMEM209, MARVELD1, RASSF3, ELF2, SP110, C2CD4D, SCRIB, STS,
USP11, RUMY2, KRTAP2-4, TGOLN2, SFXN1, POLA1, RBPJ, IL5RA, FAM219A, ARHGAP5, ARL8B, MMRN1, ARMC2, LRRC71, TASOR2, IP6K1, MAF, HNRNPH3, MED28, MAP2K3, SNTG2, FAT1, ZBTB47, CNST, EFCAB7,
NIPA1, CHMP1B, ANKRD18A, CNNM4, OR10A5, ZNF517, PACRGL, CNIH2, LRRC8D, SPATS2L, PIK3AP1, ELAVL3, ZNF114, GNA12, HERC4, RPS15A, TATDN3, RPRD1A, CDK11A, HS1BP3, OSCAR, ZNF554, ABI3, TRMT5, RALGAPA1,
WDR31, PALD1, HMGB3, GRIN1, SLC38A2, RFX5, CPNE5, AZIN2, TRPC4AP, SS18L1, HOOK3, CMTM6, AP3S2, RAD54L2, ANGPT4, HS3ST3B1, RRM1, HIGD2B, CYB5A, ZNF12, SPRED3, MED9, HCFC1, ZNF525, KLRC4-KLRK1,
NDUFS8, STYX, ARF5, HES1, CPSF1, RILP, NUP214, DKKL1, LBHD1, HRAS, TSLIG2, PTP4A1, RASSF1, GADD45G, OR2A2, DXO, PMS2, MPPE1, TP53I11, C12orf56, PPP1R15B, AP1S1, LGI3, NDUFB6, CLHC1,
PSMD10, RHOA, KIF3A, RAF1, ACOT13, RALGAPA2, GRWD1, PATL1, LGALSL, PWWP2B, NQO1, PPEF1, WBP4, BEX2, EEF1A1, H2BC18, SIPA1, TXN2, COX6B1, PIK3R4, TNIP2, PLEKHA4, MAFG, SORBS2, TSSC4,
NUDT9, ARAP2, CALR3, CDKL3, IPO13, ARHGAP17, ATP1A1, TFG, ADHFE1, COX6C, WDR82, HMGB2, SYNPO, PNLIPRP1, PAFAH2, SLC2A4, WNT9A, SPRY2, LMO4, MTRR, TARBP2, SNORC, MS4A14, TMTC4, RTEL1-TNFRSF6B,
PIGG, AP2A2, NUP58, CERT1, PLAC8, NPPA, ARSD, CREB3L1, SIX1, MUC1, STAG3, HECTD4, PDCD7, SNAPC2, SLC68A1, CHCT1, RNF40, THAP11, RAD9B, UCP2, PFKFB3, BLOC1S2, TPP1, MCMBP, FBXO41,
UCHL1, HSPA1B, AKT1, CASP8, G3BP1, CAMTA1, HERC2, CPNE1, AHSA1, NIPSNAP2, RCE1, CDC42EP2, ARFRP1, C1orf94, CORO2A, SEMA3D, ANAPC10, ZNFX1, RPS29, CSNK1G1, FAM187A, ZNF195, GLO1, FOXO3, NPRL3,
DNAJB12, CRAMP1, NSMCE4A, TRIM69, CRIP2, YY1AP1, TMBIM1, RAPH1, ABCA1, REXO4, NAT9, FITM2, AXL, JOSD1, DMXL1, MTHFSD, C8orf33, SMIM1, SFT2D3, MICOS13, DOP1B, KCTD5, AIDA, ACTL6A, UBAC1,
CTTNBP2, LAMP3, FAM227A, RNF26, RNPEP, PPM1D, SSU72, DENND3, POLR1C, OSGEPL1, CRCP, TIAL1, POLB, B3GNT3, ZNF395, MBD1, LYSMD1, TGFBR1, PGS1, CPA4, RELCH, AMN1, FZD9, HNRNPA2B1, ZNF442,
ANKRD31, LMNTD1, AGBL5, CEP55, ALKBH2, RAN, FARS2, CCDC9, FCRL4, TTC33, FSD2, SFXN5, AFF4, RHCE, MLLT6, TFAP2A, MOSMO, DERA, KDM5A, ARPP21, SACK1G, COX7A2L, ATXN7L1, KDM2B, STAM,
ELL3, MAPKAPK2, XRRA1, FKBP4, RCAN2, PUM1, BBS7, CCDC138, CLASP1, RBBP7, BCL2L12, PROKR1, PPM1A, KMT2D, KCNJ10, ADAM11, FMNL1, ZSWIM5, PIP5K1A, STX6, ZNF112, LYSMD3, ADIRF, MROH9, CARD10,
TIMM13, UBE2M, PHB2, HOXA9, AUTS2, CLTC, HVCN1, BPNT1, ZDHHC16, RBM23, CXCL3, CSRNP1, NUSAP1, MCM6, YTHDF2, FIZ1, HOXD8, CENPB, MARCHF10, PHF5A, PRIMA1, TBC1D12, ESYT3, WDR26, DNAJC10,
GTF2H3, RBM5, EN2, GIGYF2, PAFAH1B2, ELOB, MED11, MYORG, ITGB4, OR2L3, FXR1, GCN1, KCNN1, KCNK12, PELI3, RIPK2, TIGD6, FAM135A, MTA2, CENPU, LRFN2, KLHL18, PLXNB2, NOL11, NR1D1,
RECQL4, KPNA4, ZNF528, TRAPPC10, CYP2U1, KRT222, STKLD1, LRWD1, PRLR, NUDT8, C1QL1, SLC35F2, MSANTD4, ARPC2, PPP1R12B, PHGDH, WDR20, FAM161A, ATP5F1C, NUBP1, CCNK, EXO1, RGS20, SENP3-EIF4A1, CYLD,
TRA2B, NUP37, MAPRE3, ARRB2, CHFR, AHCYL2, TMEM102, DNAAF11, PDCL, RMI1, IGLV4-69, C10orf90, MIPOL1, HMGA2, RPP40, XDH, KRT16, R3HDM4, C9orf72, ISCA1, GGACT, RPP38, ANKH, UBR4, SEPTIN10,
ADRA1A, MRPL51, POPDC3, NEDD8, WDR89, A2M, ANAPC4, TSLIG1, TBC1D2, LRRIQ1, RGS9, PDIA3, STMN3, DDX56, MICAL3, VARS2, ATG4A, CFAP144, WDR90, BCKDHA, KRT80, MSRB1, TM9SF2, RPS21, TEN1,
AKT3, DDX47, CHMP2B, RFESD, CDC42EP4, ARPP19, KYAT1, ZNF503, ZNF169, ANXA3, EEA1, S100A6, TMEM130, PHF7, CBFB, ZFTRAF1, ERI1, ENPP1, SLC39A9, CFAP276, PKNOX1, TKT, FAM47E, KRT19, SNAP23,
TEX44, HECTD3, CEP19, PITHD1, FAM241A, MOCS2, TEX22, NUP50, TTC8, GGCX, C5orf47, OR2AK2, IQCH, ATP5MF-PTCD1, PYCARD, CNOT8, ZNF233, ASTN2, TRAIP, CRYBG2, E2F4, MANEAL, SDHAF1, ACTN1, MIS12,
FBXL15, ADGRE1, ANK3, SUPT5H, CYP4F11, C16orf46, INPP5D, MCM4, TRMT61A, CCT7, PRDM14, ANKAR, DNAJC19, ZNF620, NDUFAF6, AARSD1, CCDC40, DMWD, CLIC4, DNM2, LEMD1, DIP2B, SRP14, PPA1, ZMYND11,
SMC4, PCNP, ZNF141, MYL11, TXNRD1, DVL1, DRC2, TAF1D, TSPAN10, POU2F2, SLC26A4, MITF, FGF7, C1orf50, ZNF230, ZBBX, ENDOV, FLII, TIPE1, RNASET2, CFL1, SUOX, ST6GAL1, HNRNPA1, PJA2,
TOR1AIP1, HDGFL2, TRIM4, CKLF-CMTM1, KMT2C, ZNHIT2, AGFG1, OLR1, POLR2B, HNRNPUL1, G2E3, ZNF266, SNAP47, RPL26L1, ZNF384, INAFM1, CD86, GPR160, KLK8, NLRX1, KAT8, ANKLE2, EGR1, TMEM42, TMEM50B,
C20orf204, CIMAP3, TRBV7-9, ZNF133, ABRAXAS1, RNF217, HACL1, IL12A, RSPH3, EIF2D, SAFB, BTF3L4, ANXA9, CUX1, USP13, NANOS1, SEC61G, ZNF146, MARCHF5, ARSK, CEP72, CBLN3, CELSR2, ZNF367, AREL1,
HAUS1, RAB27A, S1PR4, MAF1, GSDMB, MCTP1, EBLN2, SLCO4A1, HAAO, BAZ1A, DHX40, PSMD4, DTD2, DNAJA3, TRNP1, TSPAN3, ALDH16A1, MGAT1, EFL1, BAG2, OGDH, PRDX4, RBM42, PYCR3, RABL2B,
DDHD1, CNDP2, DCAF8, CD84, AFG1L, SPATS2, NFKBIZ, COX11, TCHP, SNX2, PEX16, MAPDA, GLMP, ISOC1, ADAMTS17, SGCA, MOB4, IQCK, NME3, PLCG2, HSPB1, CPNE8, EMILIN2, POC1B-GALNT4, UGCG,
RNF13, BARD1, GALT, NDC80, ZNF92, PHTF2, TPRG1L, ZBTB7B, TLCD3B, RPL18, STAT5A, NPW, PRKCB, BTG2, PMPCA, CAPNS1, ZNF41, TXNL4A, HIKESHI, MRS2, PPM1M, ALG12, KRT8, MVD, CSHL1,
SFRP1, ILF2, YIPF6, USP32, FAM156A, OGFOD3, CAPRIN2, LIPE, ATP5F1A, NLGN2, B9D1, PDE5A, STK4, HSPA8, NOP16, EOGT, VCPIP1, LRFN4, CHST7, SLC17A9, ZNF91, SRP68, SNX9, RPS3, SEL1L,
RPS20, MAFA, KIAA1217, ZSWIM9, PHC1, LAIR2, CFAP74, CHURC1, ODF2L, CTDNEP1, DCTN2, IPO5, IMPDH2, NUCLEOLIN, ACAT2, LRRFIP1, TBK1, TAS1R3, SPATA33, FDPS, PPP2R2D, CPE, RPL35, ATF2, SYT11,
LRBA, RPP25, SYBU, TAF4B, EPN3, FOXS1, ICE1, USP8, LSM4, NTHL1, ZFAND2A, PLN, LNX1, IL18, CEP89, HPD, ZBTB41, SOWAHA, ZNF771, DLX2, KCTD21, KDM6A, GNB3, VMAC, ASAH2B
